Organism: Homo sapiens
Source: GenCC gene-disease validity submissions

Genes (1):
- UQCRH (ubiquinol-cytochrome c reductase hinge protein): limited (autosomal recessive, Ambry Genetics); limited (unknown, Labcorp Genetics (formerly Invitae)) PMID:34750991; moderate (autosomal recessive, PanelApp Australia) PMID:34750991

Disease: mitochondrial complex III deficiency, nuclear type 11
Identifier: MONDO:0859321
